Entinostat CTD 00003662
Homo sapiens, Enrichr library DSigDB

Set type: genes related to a drug: targets, kinase assay hits, perturbation signatures and literature links
Resource: http://tanlab.ucdenver.edu/DSigDB/DSigDBv1.0/

Genes (35):
- AIFM1 (apoptosis inducing factor mitochondria associated 1)
- ATAD5 (ATPase family AAA domain containing 5)
- CCNA2 (cyclin A2)
- CCND1 (cyclin D1)
- CCNE1 (cyclin E1)
- CDKN1A (cyclin dependent kinase inhibitor 1A)
- CDKN1B (cyclin dependent kinase inhibitor 1B)
- CFTR (CF transmembrane conductance regulator)
- CYCS (cytochrome c, somatic)
- DIABLO (diablo IAP-binding mitochondrial protein)
- ENO2 (enolase 2)
- EP300 (EP300 lysine acetyltransferase)
- H3-4 (H3.4 histone, cluster member)
- H4C16 (H4 histone 16)
- HDAC1 (histone deacetylase 1)
- HDAC2 (histone deacetylase 2)
- HDAC4 (histone deacetylase 4)
- HDAC6 (histone deacetylase 6)
- HDAC7 (histone deacetylase 7)
- IFNG (interferon gamma)
- MAGEA9 (MAGE family member A9)
- MAP1LC3B (microtubule associated protein 1 light chain 3 beta)
- MAPK8 (mitogen-activated protein kinase 8)
- MCL1 (MCL1 apoptosis regulator, BCL2 family member)
- MMP2 (matrix metallopeptidase 2)
- MMP9 (matrix metallopeptidase 9)
- MT3 (metallothionein 3)
- NOS2 (nitric oxide synthase 2)
- PTGS2 (prostaglandin-endoperoxide synthase 2)
- RELA (RELA proto-oncogene, NF-kB subunit)
- TNFSF9 (TNF superfamily member 9)
- TP63 (tumor protein p63)
- VEGFA (vascular endothelial growth factor A)
- XIAP (X-linked inhibitor of apoptosis)
- YES1 (YES proto-oncogene 1, Src family tyrosine kinase)
